# PD129050

Organism: Homo sapiens
Source: Probes & Drugs

Targets (4):
- PDK1 (pyruvate dehydrogenase kinase 1): biochemical pActivity 7.15
- PDK2 (pyruvate dehydrogenase kinase 2): biochemical pActivity 7.15
- PDK3 (pyruvate dehydrogenase kinase 3): biochemical pActivity 7.15
- PDK4 (pyruvate dehydrogenase kinase 4): biochemical pActivity 7.15
